# PKCTHETA 26484144 Chip-Seq BREAST Human

Organism: Homo sapiens
Source: Enrichr library ChEA 2022
Set type: target genes near binding peaks of a transcription factor in ChIP experiments
Resource: https://maayanlab.cloud/chea3/

Genes (412):
NEDD4, ROCK1, LSR, GABRG1, PTCHD1, ERF, WDR4, AACS, FIP1L1, PUM2, CA10, ALKBH5, VGLL3, SPC24, TRIM33, SLC7A13, WDR43, MFGE8, SEC14L1, AP2S1, SSH1, WDR74, CHD1, ARPP21, PCDH7,
CADM2, TMEM43, PREB, SHOX2, YY1AP1, MYH3, SOX9, CNOT3, HMGCR, FAM20C, LRGUK, TFAP2D, CALM1, TBL1XR1, SYNPR, SHISA3, TAF4, FYN, CEP250, ZDHHC12, NTNG1, PRMT1, MED4, ELOVL5, THRB,
SFMBT2, ZFP64, GABRB1, DNM3, NUF2, PRMT6, ING1, MOCS2, CGA, NACA2, SPAST, CADPS, HJURP, GTF3C1, ZFHX3, UIMC1, WIPI2, UBP1, IRF2BP2, WDR72, TMEM65, ACSBG2, RABIF, KIAA2013, LEPROT,
BTG2, CC2D1B, PIRT, CHMP7, OXR1, SMARCA4, GPAA1, SPANXN1, RNF149, XRCC5, RUNX3, CALB1, CA5A, NEK7, FXYD3, FAM24B, NXPH2, TSNAXIP1, CBFB, TNNI1, DAGLB, APPBP2, STX12, SREBF1, ALCAM,
ATXN2L, GATAD2B, TMPRSS2, TOM1L1, SLC28A3, CEMP1, SRRM1, ZC3H7B, RCBTB2, MTF2, DHX9, HOOK1, RBM27, ARMC5, LRRC27, DTYMK, AK5, ADI1, ATG7, WDR89, DUSP4, ZNF143, CMC1, TUBE1, PLK2,
PPCS, CCR1, UBE2E2, KCNT2, TMEM53, USP21, PRKCH, ONECUT1, NECAB2, OTOL1, GALNTL6, SPTLC3, DNAJA3, PDCD6IP, TFAP2A, INPP5B, CDK16, UBC, OCLN, ARHGEF18, ZFX, TUBD1, ZNF428, SPEN, ROBO2,
KRCC1, SNCAIP, FIS1, MLST8, KIF2C, CD7, PPP2CA, ZNF775, CLTC, RASSF1, CCDC122, DEDD2, ZBTB17, MXD1, NLK, SYT3, CD200R1L, CBY3, LENG1, MRPL54, BCAS3, RAP2B, TSEN2, ROBO1, ENSA,
PFDN4, AGBL1, EFNB2, WAS, MPV17L2, ZC3H12A, NAALADL2, GLE1, LRRC3B, SH2D1A, NFYA, WDR5B, PHF12, PLEKHA8, TAF12, RGS2, PRKACA, CIITA, MRPL36, TBX4, LAP3, CCDC150, CREB3L2, PTK2, SEC22B,
PRICKLE2, MCCC1, LRP3, EPHB3, IER5L, POTEA, DPF2, JARID2, ARHGDIA, ANTXR2, CCNL1, STIP1, IER5, SLC2A2, POU2F1, ARF1, BNIP3, MSL2, SCML1, GZF1, SPOP, GNPNAT1, PLA2G4A, NCAPD3, KIF2B,
PCIF1, TMEM106A, BBC3, DOCK3, KLF10, NBPF3, RAB10, CCNT2, NBPF1, SNRNP70, ECM1, HYLS1, MED13, TP63, SPATA17, TCF25, GTF2A1, ZMYM4, HNRNPL, OPA3, HES1, MAMSTR, CASP2, CMTM6, PIP4K2A,
RBM39, NBPF4, RPRD2, MTMR4, SMYD3, GALC, CCDC12, FBXO32, TBX3, TMEM63A, TIA1, MCM2, NXF1, PLCH1, GC, GOLGA1, RHOH, FXR2, PRDX1, TOB1, KCNV1, RIOK2, VIPR1, ARIH1, NET1,
ANAPC2, NOB1, ASXL2, ZNF687, PTRH2, PDZRN4, TRIB1, SLC2A11, CLSTN1, FRS2, GADD45A, ENTPD6, MEF2A, ASNSD1, SEL1L2, CROCC, ACP1, SUMF2, BAIAP2, TRIM37, DOK5, ESRP1, WDR13, HNRNPA1, USH2A,
OLFML3, EIF5, RNF38, DDRGK1, PRDX6, HSPA5, ABCF3, OR2W1, RNF19B, TRMT61B, CLN5, NEGR1, CTNND2, ARAP2, NAGK, HNRNPH1, SLIT2, HCCS, MRS2, PRDM2, KDM3A, ARRDC3, PARP16, BRIP1, IGSF8,
HDHD3, SLC12A8, NAIF1, APC, TBC1D7, EIF4E2, KHDRBS1, ULK1, OR10J5, AXIN2, TMSB4X, GABPB1, LOC93622, HNRNPUL1, EDN1, SAMHD1, PGP, MCRS1, TMEM143, DDIT4, POR, ZBTB41, UNC13C, NOSTRIN, GRB2,
EXOC8, RAD23B, KCNN1, ENOX1, GPI, EIF4G1, MAP2K7, CBLN4, UBE2C, LRRC41, CCDC57, ALG2, RPL10, NPAS4, KDELR2, CTBP2, ARFGEF2, SPRR4, JUN, MPND, CORO2B, BRD2, TEX14, FBXL7, UPF2,
FOXK1, POU5F1B, TRPS1, ZNF747, DCAF4, COG6, PCGF1, FLOT1, CAPN7, SYNJ2, NEK2, WDFY1, ASH1L, STK11, ZPLD1, NUDT16L1, DNAJC6, CD55, TMED4, FLYWCH1, PWWP2A, PPFIA2, VPS13A, LIPT2, JAG1,
HEXIM1, MYC, ACTN4, SP3, RGMB, TBC1D9B, PRIM2, KHSRP, ZNF326, SFT2D3, ZMYM2, STT3B

Study: PMID:26484144
